RS-17053
Homo sapiens, DSigDB

Evidence: ChEMBL activity

Targets (7):
- ALOX15 (arachidonate 15-lipoxygenase): Potency 12589.3 nM
- TP53 (tumor protein p53): Potency 25118.9 nM
- CYP1A2 (cytochrome P450 family 1 subfamily A member 2): AC50 12589.2 nM
- CYP3A4 (cytochrome P450 family 3 subfamily A member 4): AC50 15848.9 nM; Potency 15848.9 nM
- CYP2D6 (cytochrome P450 family 2 subfamily D member 6 (gene/pseudogene)): AC50 100.0 nM; Potency 100.0 nM
- CYP2C19 (cytochrome P450 family 2 subfamily C member 19): AC50 1995.26 nM; Potency 1995.3 nM
- MAPK1 (mitogen-activated protein kinase 1): Potency 39810.7 nM
